Gene list: facial nucleus development (GO:0021754)
Species: Danio rerio
Database: FishEnrichr library GO Biological Process 2018
Set type: genes annotated to a Gene Ontology biological process

Genes (9):
fzd3a hdac1 rest prickle1b olig2 hoxb1a celsr2 srrm4 gli1
